Organism: Mus musculus
Source: Gene Ontology annotations
Aspect: molecular function
Evidence codes: IEA electronic annotation; ISO sequence orthology; ISS sequence or structural similarity

Genes annotated directly (1):
- Mdh1 (malate dehydrogenase 1, NAD (soluble)): enables, ISS; IEA; ISO

GO term: (2R)-hydroxyphenylpyruvate reductase [NAD(P)H] activity
Catalysis of the reaction: (2R)-2-hydroxy-3-(4-hydroxyphenyl)propanoate + NAD(P)+ = 3-(4-hydroxyphenyl)pyruvate + NAD(P)H + H+.
Identifier: GO:0047995
Parent terms: is a (2R)-2-hydroxyacid dehydrogenase (NAD+) activity
